# abnormal small intestine crypts of lieberkuhn morphology

Organism: Mus musculus (genes given as human orthologs)
Source: Harmonizome dataset MPO Gene-Phenotype Associations
Set type: phenotype
Association: gene-phenotype associations from phenotyping studies of knockout mice
Measurement: association by various assays depending on phenotype

any structural anomaly of the parallel, tubular, epithelial pits (crypts) with openings at the bases of the small intestinal villi; their thin walls are formed by columnar epithelial cells: mostly undifferentiated stem and intermediate cells and an increasing number of mucus-secreting goblet cells as the small intestine proceeds distally, all of which migrate out of the glands onto the villi, but also protein- (enzyme-) secreting Paneth cells that remain in the glands (Mammalian Phenotype Ontology, MP_0004841)

Genes (26):
AGR2, ATG16L1, B4GALT1, BCL2, CA9, CBFA2T2, CFTR, CLDN15, ENPP7, FEN1, FGF9, FOXL1, GPX1, HPRT1, HTR2A, MCM2, MYC, NKX2-3, NRIP1, PTGS1, RC3H1, SEC23B, SLC9A8, SPDEF, STX2,
YIPF6

Link: http://www.informatics.jax.org/searches/Phat.cgi?id=MP:0004841
